microRNA set: GBP1
Species: Homo sapiens
Database: miEAA, NPInter mature

microRNAs (3):
- hsa-miR-670-5p
- hsa-miR-376b-3p
- hsa-miR-376a-3p
